# GO0046979 tap2 binding

Organism: Homo sapiens
Source: miEAA, miRWalk GO mature

microRNAs (10):
- hsa-miR-100-5p
- hsa-miR-18a-3p
- hsa-miR-210-3p
- hsa-miR-26a-5p
- hsa-miR-30a-5p
- hsa-miR-324-3p
- hsa-miR-335-5p
- hsa-miR-346
- hsa-miR-7-5p
- hsa-miR-744-5p
